Organism: Caenorhabditis elegans
Source: WormEnrichr library GO Biological Process GeneRIF
Set type: genes linked to the term through PubMed papers that mention both

Genes (17):
- med-2 (GATA-type domain-containing protein)
- skn-1 (BZIP domain-containing protein;Protein skinhead-1)
- end-1 (GATA-type domain-containing protein)
- daf-16 (Forkhead box protein O)
- pos-1 (RNA-binding protein pos-1)
- osm-11 (Notch ligand osm-11)
- med-1 (GATA-type domain-containing protein)
- ins-7 (Insulin-like peptide 7;putative insulin-like peptide beta-type 4)
- elt-2 (Transcription factor elt-2)
- plp-1 (Transcriptional activator plp-1)
- elt-7 (Transcription factor elt-7)
- frk-1 (Fer-related kinase 1)
- end-3 (GATA-type domain-containing protein)
- pal-1 (Homeobox protein pal-1)
- pop-1 (Protein pop-1)
- hmp-2 (Armadillo/beta-catenin-like repeat protein;Beta-catenin-like protein hmp-2)
- ref-1 (Regulator of fusion ref-1)

Set: endoderm development (GO:0007492)
